Organism: Caenorhabditis elegans
Source: WormEnrichr library GO Molecular Function AutoRIF
Set type: genes linked to the term through PubMed papers that mention both

Genes (28):
ajm-1, anmt-1, ash-2, dpy-21, dpy-27, dpy-30, htz-1, lin-11, lin-12, lsy-27, lys-4, mes-2, mes-3, mes-4, mes-6, metl-5, nprl-2, pmt-1, prmt-5, rbbp-5, rbr-2, rict-1, set-1, set-16, set-2,
set-4, wdr-46, wdr-5.1

Gene list: N-methyltransferase activity (GO:0008170)
